Transcription factor: ZBTB4 (zinc finger and BTB domain containing 4)
Species: Homo sapiens
Database: ChEA3 tissue library, endocrine glands
Content: genes co-expressed with the factor in samples of this tissue

Co-expressed genes (300):
CBX7 DDR1 ODAD4 CDC50B SLC12A4 RAB11FIP3 ZBTB22 TNK1 TMEM129 DNAJB2 ZC3H7B SPRYD3 GGT7 NBR1 SACK1H SPINT2 RETREG2 ZMYND11 CSRP1 MEF2D RUSF1 ANXA9 MLLT6 BCL2L2 ZER1
TEX261 CDIPT GPR107 ABCA3 CDS1 PRSS16 NUCB1 GAA RAB5B INPP5J CYB561 ADGRL1 EIF4E3 AC006449.1 AC006449.2 RP5-1187M17.10 GORASP1 PLEKHB1 CPLANE2 RING1 TEF ZNF664 ARF3 CAMSAP3 RAI1
GNL1 SLC25A23 NFIC RNF38 CUX1 NAP1L2 ATP9A AP1M2 MYH14 EIF3C STAT6 ZNF204P PEX5 TMEM125 GRIK5 EXOC7 RAB25 TJP2 SLC38A10 TXNDC11 ZNF837 CLDN7 FBXW4 RIBC2 EFCAB14
ACTR1B LLGL2 CSNK1D MAP7 CLDN4 AF186192.5 RAB11B CROT SH3GLB2 CTDSP2 TGOLN2 TJP3 ST14 TNRC18 TOM1L2 PHF2 CD9 GPR27 ZMIZ2 CTD-2331H12.5 NDFIP1 ELMO3 DENND1C CRB3 JADE2
ISY1-RAB43 KCNJ16 TCEAL2 IQCE MINK1 CLIC6 TLE5 FAAH2 VANGL2 PRR12 UPF1 HOOK1 ZBTB42 HIP1R MFSD6 ZNF219 SHTN1 PDE4A DYNLRB2 PPARD RCBTB1 XXCOS-LUCA11.5 ARHGEF16 ENPP4 EPCAM
SLC39A7 ORMDL3 C1orf210 PLXNB2 SIGIRR TMCO4 ZNF865 DMRT3 ERBB2 ITM2B CNKSR1 FBRS PRRC2A PHC1P1 USF2 DLG3 C6orf89 WDTC1 KRTCAP3 RXRA PRKCSH PTPN21 ATP13A1 TTC9 CMTM4
RXRB TSPAN9 PIP5K1C RECQL5 WDR6 ATP5PBP5 PAFAH1B1 TRIM26 CCDC92 UBTF TBCD CABIN1 ILDR1 H1-0 HSFX1 MYO1D FLOT1 MAGEE1 METRNL SPINT1 PHF1 DMTN SDF4 CIC RPS6KA2
SUN1 DDX42 RTN3 HDAC7 ATN1 PTMS PDCD6IP ATP1A1 CDC42BPG SLC12A7 CYP39A1 TATDN2 TAPBPL ZNF768 ZNF575 NME5 SLIT3 GMIP CLSTN3 SSH3 ERLIN2 FBXO44 CCNO TEAD3 PBX2
PSD4 NFE2L1 ARHGEF35 HID1 ARVCF TFE3 FAM8A1 MLLT1 LRP11 ADD1 PACS1 TRIM8 RAB17 SAP30L GLYR1 DCAF8 SRPRA TMBIM1 AFAP1L2 GLTPD2 LBH PARP3 FBXL16 MYO5B DAB2IP
CHD3 SEPTIN5 HNRNPA0 EEIG1 HTATSF1 LSM14A GSE1 CDH1 MAPK13 NPM2 THRA TDRP LRP10 ARHGEF5 AP2B1 DGCR2 SUPT5H PALLD LARP1 MMP15 CITED2 B3GNT9 KDF1 ABCA2 DNASE2
SYK PBXIP1 PLVAP HCG4 CEP170B VPS26B PTPN23 CALCOCO1 PTPA N4BP3 STIM1 SLAIN1 SATB1 GBA2 TIGD4 IFT140 CTNNA1 KCNIP3 PPP1R11 PICK1 RHOQ TM9SF2 F11R PIGO CENPB
EXD2 ENPP5 TCEAL3 CNOT12 GPR108 RCAN2 TAOK2 PI4KA KIF1C GPR143 RGP1 AMIGO1 FYCO1 SNPH SETD1B FSCN2 PYGO2 ABHD12 GPRC5B SHMT1 CCNI RIPK1 AGAP3 INTS1 VAMP4
